Organism: Homo sapiens
Source: DGIdb

Targets (4):
- MTOR (mechanistic target of rapamycin kinase): inhibitor; ChEMBL
- PIK3CA (phosphatidylinositol-4,5-bisphosphate 3-kinase catalytic subunit alpha): JAX-CKB
- PRKDC (protein kinase, DNA-activated, catalytic subunit): inhibitor; ChEMBL
- PTEN (phosphatase and tensin homolog): JAX-CKB

Compound: CC-115
